Organism: Canis lupus familiaris
Source: Gene Ontology annotations
Aspect: biological process
Evidence codes: IEA electronic annotation

Genes annotated directly: involved in, IEA (5):
CCBE1 GREM1 ITGA5 PROX1 VTN

GO term: positive regulation of vascular endothelial growth factor signaling pathway
Any process that activates or increases the frequency, rate or extent of vascular endothelial growth factor signaling pathway.
Identifier: GO:1900748
Synonyms: activation of vascular endothelial growth factor signalling pathway; activation of VEGF signaling; activation of VEGF-activated signaling pathway; positive regulation of vascular endothelial growth factor signalling pathway; positive regulation of VEGF signaling; positive regulation of VEGF-activated signaling pathway
Parent terms: is a positive regulation of signal transduction; is a regulation of vascular endothelial growth factor signaling pathway
Regulates: positively regulates vascular endothelial growth factor signaling pathway
